microRNA set: negative regulation of sprouting angiogenesis (GO:1903671)
Species: Mus musculus
Database: miEAA, GO Annotations mature

microRNAs (8):
mmu-miR-125a-5p mmu-miR-329-3p mmu-miR-34a-5p mmu-miR-34b-5p mmu-miR-34c-5p mmu-miR-375-3p mmu-miR-487b-3p mmu-miR-495-3p
